Organism: Homo sapiens
Source: Harmonizome dataset CCLE Cell Line Gene Mutation Profiles
Set type: cell line
Association: gene-cell line associations by mutation of gene in cell line
Measurement: gene mutation by hybrid capture sequencing

Genes (76):
- GRIN2A (glutamate ionotropic receptor NMDA type subunit 2A)
- BLM (BLM RecQ like helicase)
- MTUS2 (microtubule associated scaffold protein 2)
- HIF1A (hypoxia inducible factor 1 subunit alpha)
- DPYD (dihydropyrimidine dehydrogenase)
- PXDN (peroxidasin)
- PTEN (phosphatase and tensin homolog)
- STK31 (serine/threonine kinase 31)
- VEGFC (vascular endothelial growth factor C)
- LMNA (lamin A/C)
- FBXW7 (F-box and WD repeat domain containing 7)
- TMEM123 (transmembrane protein 123)
- ROBO2 (roundabout guidance receptor 2)
- STK25 (serine/threonine kinase 25)
- CHD1 (chromodomain helicase DNA binding protein 1)
- MAP3K14 (mitogen-activated protein kinase kinase kinase 14)
- NCOA3 (nuclear receptor coactivator 3)
- SMARCA4 (SWI/SNF related BAF chromatin remodeling complex subunit ATPase 4)
- SYK (spleen associated tyrosine kinase)
- GRIA3 (glutamate ionotropic receptor AMPA type subunit 3)
- DIP2C (DIP2 acetate--CoA ligase C (putative))
- NUP153 (nucleoporin 153)
- NEK3 (NIMA related kinase 3)
- ACACA (acetyl-CoA carboxylase alpha)
- ITPR2 (inositol 1,4,5-trisphosphate receptor type 2)
- AKAP12 (A-kinase anchoring protein 12)
- RIF1 (replication timing regulatory factor 1)
- MAP3K1 (mitogen-activated protein kinase kinase kinase 1)
- NRAS (NRAS proto-oncogene, GTPase)
- ETV1 (ETS variant transcription factor 1)
- ADAM17 (ADAM metallopeptidase domain 17)
- RECQL4 (RecQ like helicase 4)
- STK32A (serine/threonine kinase 32A)
- ILK (integrin linked kinase)
- AAK1 (AP2 associated kinase 1)
- EGFR (epidermal growth factor receptor)
- CHD5 (chromodomain helicase DNA binding protein 5)
- OBSCN (obscurin, cytoskeletal calmodulin and titin-interacting RhoGEF)
- LRRC7 (leucine rich repeat containing 7)
- FLNB (filamin B)
- DNMT3B (DNA methyltransferase 3 beta)
- PRKD2 (protein kinase D2)
- CREB3L2 (cAMP responsive element binding protein 3 like 2)
- CDK11B (cyclin dependent kinase 11B)
- PAPPA (pappalysin 1)
- TP63 (tumor protein p63)
- TTBK1 (tau tubulin kinase 1)
- DNMT1 (DNA methyltransferase 1)
- FLI1 (Fli-1 proto-oncogene, ETS transcription factor)
- ALPK1 (alpha kinase 1)
- LPP (LIM domain containing preferred translocation partner in lipoma)
- PIK3C2B (phosphatidylinositol-4-phosphate 3-kinase catalytic subunit type 2 beta)
- TNFSF10 (TNF superfamily member 10)
- APC (APC regulator of Wnt signaling pathway)
- TBX18 (T-box transcription factor 18)
- FANCI (FA complementation group I)
- MIEN1 (migration and invasion enhancer 1)
- MAF (MAF bZIP transcription factor)
- NCAM1 (neural cell adhesion molecule 1)
- HNF1A (HNF1 homeobox A)
- ADAMTS19 (ADAM metallopeptidase with thrombospondin type 1 motif 19)
- TMEM200A (transmembrane protein 200A)
- UBE3B (ubiquitin protein ligase E3B)
- ABCC3 (ATP binding cassette subfamily C member 3)
- NEK4 (NIMA related kinase 4)
- PAX3 (paired box 3)
- ARHGAP29 (Rho GTPase activating protein 29)
- GTSE1 (G2 and S-phase expressed 1)
- SPEG (striated muscle enriched protein kinase)
- NOS2 (nitric oxide synthase 2)
- PCM1 (pericentriolar material 1)
- RIOK1 (RIO kinase 1)
- LRP1B (LDL receptor related protein 1B)
- MAPKAPK3 (MAPK activated protein kinase 3)
- CCNT1 (cyclin T1)
- ADAM28 (ADAM metallopeptidase domain 28)

Gene set: HS944T
disease: melanoma (skin primary) (Cell Line Ontology, CLO_0004247)
